Organism: Rattus norvegicus
Source: Rat Genome Database disease ontology annotations
Evidence codes: ISO sequence orthology

Genes annotated directly (2):
- Col11a1 (collagen type XI alpha 1 chain): ISO from CTD; ISO from ClinVar PMID:21035103
- Col11a2 (collagen type XI alpha 2 chain): ISO from CTD

Disease: fibrochondrogenesis
An osteochondrodysplasia that is characterized by shortened long bones in the arms and legs that are unusually wide at the ends, flattened vertebrae with a characteristic pinched or pear shape, and a very narrow chest in infants with short, wide ribs and a round and prominent abdomen.
Identifier: DOID:0060465
Parent terms: is a osteochondrodysplasia; is a Facies; is a Multiple Abnormalities; is a Dwarfism
Child terms with annotated genes: fibrochondrogenesis 1 (1); fibrochondrogenesis 2 (1)
